GO term: regulation of sprouting angiogenesis
Species: Danio rerio
Database: Gene Ontology annotations
Description: Any process that modulates the frequency, rate or extent of sprouting angiogenesis.
Identifier: GO:1903670
Parent terms: is a regulation of angiogenesis
Regulates: regulates sprouting angiogenesis
Child terms with annotated genes: negative regulation of sprouting angiogenesis (2); positive regulation of sprouting angiogenesis (3)
Aspect: biological process
Evidence codes: IGI genetic interaction; IMP mutant phenotype; ISS sequence or structural similarity

Genes annotated directly (11):
- bcar1 (BCAR1 scaffold protein, Cas family member): acts upstream of or within, IMP PMID:32973180
- cemip2 (cell migration inducing hyaluronidase 2): acts upstream of or within, IMP PMID:28118600 | involved in, IMP PMID:28118600
- egfl6 (EGF like domain multiple 6): involved in, IMP PMID:27780917
- ehd2a (EH domain containing 2a): acts upstream of or within, IGI with ZFIN:ZDB-CRISPR-260423-1, ZFIN:ZDB-CRISPR-260423-2, ZFIN:ZDB-CRISPR-260423-3, ZFIN:ZDB-CRISPR-260423-4 PMID:34820962
- iars1 (isoleucyl-tRNA synthetase 1): acts upstream of or within, IMP PMID:26821951
- ptger3 (prostaglandin E receptor 3 (subtype EP3)): acts upstream of or within, IGI with ctnnb2, ctnnb1 PMID:28254818; IGI with dll4 PMID:28254818
- rin2a (Ras and Rab interactor 2a): acts upstream of or within, IMP PMID:33983539
- scg2b (secretogranin II b): acts upstream of or within, IMP PMID:29757409
- tspan18a (tetraspanin 18a): acts upstream of or within, IMP PMID:32694189
- tspan18b (tetraspanin 18b): involved in, ISS
- vash1 (vasohibin 1): involved in, IMP PMID:33547133

Further genes annotated to more specific terms (3):
- arhgap18 (Rho GTPase activating protein 18)
- itgb1a (integrin subunit beta 1a)
- sars1 (seryl-tRNA synthetase 1)
